# Tumor Expansion

Organism: Homo sapiens
Source: Enrichr library DisGeNET
Set type: genes associated with a disease
Resource: https://www.disgenet.org

Genes (27):
AKT1, CCL7, CXCR4, ERBB3, FOXO3, GDE1, GDNF, GNE, HIF1A, HLA-G, HSPA4, IL6, IL6ST, ITGAM, LRPPRC, MIR143, MIR205, MMP14, PLG, PTEN, RASD1, SESN2, SETD2, TIMP2, TIMP3,
VCAN, VEGFA
